Organism: Homo sapiens
Source: GeneSigDB
Tissue: Lung
Study organism: Human
Platform: RT-PCR
Source paper: PMID 12687021, Table21

Genes (177):
ABCA2, AC069214.1, AC104650.1, ACTA1, ADCY3, ADRM1, AEBP1, AHI1, AHSG, ALDH18A1, AMOT, ANXA1, AP3B1, AP5M1, ARF5, ARG1, ASNSD1, ATG4C, ATIC, BCAT2, BRF1, BST2, C14orf119, C4A, CBL,
CBX5, CCT7, CD34, CDK2, CDV3, CEP70, CFAP251, CGGBP1, CITED4, CLASP1, CLCN4, COL17A1, COX6A2, COX8A, CSNK1A1, CT45A1, CTBP2, CUX1, CYC1, DCAF10, DHPS, DICER1, DIO2, EGLN1, EI24,
EIF2S3, ELSPBP1, ENC1, ERCC4, EXOC7, FAM110B, FHIP2B, FILIP1L, FRAT1, GID8, GIPC1, GLRX, GNG11, GPD2, GSK3A, GTF3C5, H4C15, HAUS7, HLA-A, HSD17B2, HSD17B8, IFITM2, IFT38, IL34, IL6ST,
INTS7, ITGB8, KERA, KLF13, KLF16, KLHL41, LAPTM4B, LIFR, LRR1, LUM, LYAR, LYN, LYSET, ME1, MMP14, MORN2, MVD, MYH1, MYO10, NCOA4, NDRG1, NDUFB3, NEB, NEURL1, NFYB,
NMRK1, NOL9, NRXN3, NUCB1, ORMDL1, PATL1, PDCD4, PDIA6, PITPNB, PKM, PMP22, PNPLA8, POLA2, POLR2E, PPM1A, PPP1R26, PPP2R2A, PPP4R1, PRKDC, PRODH, PTH2R, PUS7, RAD54B, RBMX, REST,
RETREG1, REXO2, RIDA, RPLP2, RPS24, RPS3A, SGTA, SIAH1, SLC11A2, SLC25A10, SLC25A40, SLC25A6, SLC26A2, SLC6A4, SMYD3, SNRNP27, SORBS3, SOS2, SRSF1, STAM2, STIM1, SUGCT, SUMO3, SURF1, SYNJ2BP,
SYT7, TAF3, TANC1, TDG, TK1, TMEM184C, TMEM248, TMEM68, TNRC18, TPI1, TUBB6, UBL3, URM1, VAMP5, VCP, VWF, WDR37, WDR75, XRN2, YWHAQ, ZBTB45, ZBTB5, ZBTB7C, ZFP3, ZFR,
ZNF281, ZNF384

Signature: Lung_Kikuchi03_242genes
Table 2. Genes closely associated with sensitivity to anti-tumor drugs
